Organism: Caenorhabditis elegans
Source: WormEnrichr library GO Cellular Component AutoRIF Predicted zscore
Set type: genes predicted for the term from their co-expression with genes already linked to it

Genes (200):
abts-3, aex-3, akap-1, amt-3, apt-9, arcp-1, B0198.3, B0546.3, bar-1, bris-1, C03H5.6, C24A8.6, C26D10.6, C29H12.6, C34F6.10, cab-1, camt-1, ccb-1, cdka-1, ceh-14, cest-19, cest-26, cha-1, ckr-2, clh-2,
clp-4, cnt-1, cpna-5, daf-37, daf-5, dgk-1, dgk-5, DH11.5, dkf-2, dmsr-8, dnbp-1, dop-2, dop-5, dyn-1, eat-6, egl-10, egl-2, egl-21, egl-36, egl-4, egl-8, exc-7, F10E7.9, F19C6.3, F21D12.3,
F28C1.3, F28E10.1, F32B5.7, F54C9.7, F54G2.1, flp-1, fmil-1, frm-8, gar-1, gar-2, gbb-1, gbb-2, gem-1, glb-25, glc-3, glt-4, gpa-7, gpb-1, gpcp-1, grk-2, H10E21.5, H11E01.3, hda-4, hif-1, ida-1,
ilcr-1, ipla-2, itsn-1, jip-1, jnk-1, K05F1.6, kcc-2, kcnl-1, kcnl-3, kin-1, kin-2, klp-4, kvs-3, lec-3, lev-10, lfi-1, lgc-39, lgc-56, lim-9, lin-14, lin-18, lin-59, lip-1, madd-4, marc-5,
mbl-1, mca-3, mfsd-6, mgl-2, mgl-3, mig-39, mpz-1, nca-2, ncs-2, ncx-4, ndrr-2, nep-11, nhl-2, nhr-6, nhx-4, nkb-1, nlp-14, npr-10, npr-28, nrsn-1, nrx-1, olrn-1, osm-1, par-1, pde-1,
pde-3, pde-4, pdfr-1, pghm-1, pitp-1, pkc-1, plc-1, pll-1, prhg-1, ptl-1, ptp-3, qui-1, R04E5.8, rab-3, rabx-5, rbc-1, rbf-1, ret-1, rgs-6, rhgf-1, rimb-1, rpy-1, sbt-1, scrm-1, seb-3,
sipa-1, skn-1, slo-1, slo-2, sma-9, sul-2, syd-1, syg-1, T04C9.1, T12A7.2, T28D6.5, tax-6, tbc-14, toe-4, tom-1, tpa-1, trk-1, trp-2, tub-2, twk-2, tyra-3, ubc-17, unc-10, unc-103, unc-104,
unc-11, unc-13, unc-14, unc-16, unc-18, unc-2, unc-25, unc-34, unc-41, unc-43, unc-51, unc-53, unc-64, unc-7, unc-73, unc-79, unc-80, unc-9, vhp-1, VM106R.1, Y43F8C.3, Y50D7A.8, Y54G2A.26, zfh-2, zfp-1

Gene set: clathrin-coated vesicle (GO:0030136)
